cysteine biosynthetic process from serine (GO:0006535)
Caenorhabditis elegans, WormEnrichr library GO Biological Process AutoRIF Predicted zscore

Set type: genes predicted for the term from their co-expression with genes already linked to it

Genes (200):
npr-28 lfe-2 rgs-6 let-756 dlk-1 unc-2 nep-11 tax-6 toe-4 lin-59 qui-1 mab-31 lin-2 tps-1 DH11.5 unc-16 rskn-2 unc-10 mdl-1 unc-49 K02A6.3 fbxl-1 ZK470.2 tpa-1 nhr-3
pef-1 camt-1 pde-1 ets-4 nhr-88 Y54G2A.26 zfh-2 ida-1 gfrl-1 pkc-1 unc-18 acy-3 plc-1 nhr-14 aat-5 egl-10 gpa-17 sma-9 kin-29 bam-2 nhr-19 F10E7.9 K05F1.6 R05G6.10 pdfr-1
prk-1 ncx-2 dyn-1 B0198.3 sup-37 unc-1 ceh-18 ZC190.4 lpr-2 lin-14 C34F6.10 pde-6 nrx-1 klp-4 gar-3 daf-5 M7.8 unc-36 hif-1 unc-103 nhr-144 slo-1 unc-14 azin-1 F32B5.6
cdk-14 ckr-2 xbx-5 K03A11.5 tom-1 srr-4 ptp-3 unc-9 abts-3 dyc-1 nkb-1 ptl-1 saeg-1 mnk-1 rbf-1 daf-4 F54E4.3 C26D10.6 frpr-5 ipla-7 lin-18 lev-10 clip-1 ncr-1 soc-2
unc-7 mpz-1 kin-1 exc-7 bug-1 F46G10.2 ncx-4 mak-1 pitp-1 C49A9.6 tub-2 exc-5 ace-2 C46H11.10 akap-1 T28D6.4 spv-1 kin-2 gbb-1 pes-4 unc-53 unk-1 pck-1 zfp-1 gid-2
mgl-2 nhr-120 mdt-15 jph-1 egl-44 unc-13 lim-9 aex-3 frm-3 cpna-5 fmil-1 T12A7.2 F26F12.3 M02E1.1 dmsr-8 ptp-1 nep-26 lgc-39 pde-4 H10E21.5 frm-7 atgp-1 egl-4 kcc-2 Y34B4A.4
gpcp-1 unc-73 nhr-45 nhx-4 shl-1 F21D12.3 sem-4 ras-1 sipa-1 ncs-2 mfsd-6 egl-8 mrp-1 nhr-183 F28E10.1 unc-83 mlk-1 Y43F8C.3 inx-1 dmsr-1 F43G6.8 vhp-1 unc-43 coel-1 tent-5
F25E2.3 kpc-1 F32B5.7 egl-19 ccch-1 ZC443.3 ifbp-1 mef-2 W06H8.6 nhr-1 T13H5.1 nlg-1 olrn-1 R11F4.1 ilcr-1 T01E8.1 acs-17 F37A8.5 hlh-30 hda-4 dgk-5 C14A4.12 cest-26 F28C1.3 lec-3
